Organism: Homo sapiens
Source: Harmonizome dataset HMDB Metabolites of Enzymes
Set type: metabolite
Association: protein-metabolite associations by manual literature curation
Measurement: association by literature curation

Genes (18):
CA1 CACNA1C CACNA1D CACNA1F CACNA1G CACNA1I CACNA1S CACNB1 CACNB2 CACNB3 CACNB4 CACNG1 CYP1A2 CYP3A5 KCNH2 KCNJ11 SCN5A SLC22A5

Gene set: Verapamil
A racemate comprising equimolar amounts of dexverapamil and (S)-verapamil. An L-type calcium channel blocker of the phenylalkylamine class, it is used (particularly as the hydrochloride salt) in the treatment of hypertension, angina pectoris and cardiac arrhythmia, and as a preventive medication for migraine. (Chemical Entities of Biological Interest Ontology, CHEBI_9948)
Link: http://www.hmdb.ca/metabolites/HMDB01850
